Organism: Danio rerio
Source: Gene Ontology annotations
Aspect: biological process
Evidence codes: IBA biological aspect of ancestor

Genes annotated directly (1):
- cideb (cell death inducing DFFA like effector b): involved in, IBA

GO term: lipid droplet fusion
The process by which a single lipid droplet is created from the fusion of two or more lipid droplets.
Identifier: GO:0160077
Parent terms: is a lipid droplet organization; is a organelle fusion
